PEROXISOME BIOGENESIS DISORDER 2B
Homo sapiens, DisGeNET, curated associations

UMLS: C3550234
Class: Disease or Syndrome

Associated genes (5):
- PEX5 (peroxisomal biogenesis factor 5): score 0.70; CTD, GENOMICS_ENGLAND, UNIPROT; 6 papers
- PEX1 (peroxisomal biogenesis factor 1): score 0.30; GENOMICS_ENGLAND; 0 papers
- PEX10 (peroxisomal biogenesis factor 10): score 0.30; GENOMICS_ENGLAND; 0 papers
- PEX13 (peroxisomal biogenesis factor 13): score 0.30; GENOMICS_ENGLAND; 0 papers
- PEX26 (peroxisomal biogenesis factor 26): score 0.30; GENOMICS_ENGLAND; 0 papers
